# Rectum (part 2 of 5)

Organism: Homo sapiens
Source: Enrichr library Jensen TISSUES
Set type: genes or proteins expressed in a tissue or cell type
Resource: http://tissues.jensenlab.org/

Genes, continued:
CSRNP2, CSRNP3, CSRP1, CSRP2, CSRP3, CST11, CST3, CST6, CST9, CSTA, CSTB, CSTF1, CSTF2, CSTF2T, CSTF3, CSTPP1, CT45A1, CT45A2, CT45A5, CT47A12, CT47A2, CT47B1, CT83, CTAGE1, CTAGE4,
CTAGE8, CTAGE9, CTBP1, CTBP2, CTBS, CTC1, CTCF, CTCFL, CTDNEP1, CTDP1, CTDSP2, CTDSPL2, CTH, CTHRC1, CTIF, CTNNA1, CTNNA2, CTNNA3, CTNNAL1, CTNNB1, CTNNBIP1, CTNNBL1, CTNND1, CTNND2, CTPS1,
CTPS2, CTR9, CTRB1, CTRB2, CTRC, CTSA, CTSB, CTSC, CTSD, CTSE, CTSG, CTSH, CTSL, CTSS, CTSV, CTSZ, CTTN, CTTNBP2, CTTNBP2NL, CTU1, CTU2, CTXN1, CUBN, CUEDC1, CUL1,
CUL2, CUL3, CUL4A, CUL4B, CUL5, CUL7, CUTA, CUTC, CUX2, CUZD1, CWC22, CWC25, CWC27, CWF19L1, CWF19L2, CWH43, CX3CL1, CX3CR1, CXADR, CXCL11, CXCL13, CXCL14, CXCR1, CXCR2, CXCR4,
CXCR5, CXCR6, CXorf38, CXorf58, CXorf65, CXorf66, CXXC1, CXXC5, CYB561, CYB561D2, CYB5A, CYB5B, CYB5D1, CYB5D2, CYB5R1, CYB5R2, CYB5R3, CYB5R4, CYB5R5, CYBA, CYBB, CYBC1, CYBRD1, CYC1, CYCS,
CYFIP1, CYFIP2, CYGB, CYLC1, CYLD, CYP11A1, CYP19A1, CYP1A1, CYP1A2, CYP1B1, CYP20A1, CYP24A1, CYP26B1, CYP27A1, CYP2A13, CYP2A7, CYP2B6, CYP2C8, CYP2D6, CYP2E1, CYP2J2, CYP2R1, CYP2S1, CYP2U1, CYP2W1,
CYP39A1, CYP46A1, CYP4A11, CYP4A22, CYP4B1, CYP4F11, CYP4F12, CYP4F2, CYP4F22, CYP4F3, CYP4V2, CYP4X1, CYP4Z1, CYP51A1, CYP7B1, CYREN, CYRIA, CYRIB, CYS1, CYSLTR1, CYSLTR2, CYSRT1, CYSTM1, CYTH1, CYTH2,
CYTH3, CYTIP, CYYR1, CZIB, D2HGDH, D3DNK7, D6REZ9, DAAM1, DAAM2, DAB1, DAB2, DACH2, DACT1, DACT2, DACT3, DAD1, DAG1, DAGLA, DALRD3, DAND5, DAO, DAOA, DAP, DAP3, DAPK1,
DAPK2, DAPK3, DAPL1, DAPP1, DARS1, DARS2, DAW1, DAXX, DAZ2, DAZ3, DAZ4, DAZAP1, DAZL, DBF4B, DBI, DBN1, DBNDD1, DBNDD2, DBNL, DBR1, DBT, DBX1, DBX2, DCAF1, DCAF11,
DCAF12L1, DCAF12L2, DCAF13, DCAF16, DCAF4, DCAF4L1, DCAF4L2, DCAF5, DCAF7, DCAF8, DCAF8L1, DCAKD, DCBLD1, DCBLD2, DCC, DCD, DCDC1, DCDC2, DCDC2C, DCHS1, DCK, DCLK1, DCLK2, DCLK3, DCLRE1A,
DCN, DCP1B, DCP2, DCPH1, DCPS, DCST1, DCTD, DCTN1, DCTN2, DCTN3, DCTN4, DCTN5, DCTN6, DCTPP1, DCUN1D1, DCUN1D2, DCUN1D3, DCUN1D4, DCUN1D5, DCX, DCXR, DDA1, DDAH1, DDAH2, DDB1,
DDB2, DDC, DDHD1, DDHD2, DDI1, DDI2, DDIAS, DDIT4, DDIT4L, DDO, DDOST, DDR1, DDR2, DDRGK1, DDT, DDTL, DDX1, DDX10, DDX17, DDX18, DDX19A, DDX19B, DDX20, DDX21, DDX23,
DDX24, DDX25, DDX27, DDX28, DDX31, DDX39A, DDX39B, DDX3X, DDX3Y, DDX4, DDX41, DDX42, DDX43, DDX46, DDX47, DDX49, DDX5, DDX50, DDX51, DDX52, DDX53, DDX54, DDX55, DDX56, DDX59,
DDX6, DDX60, DDX60L, DEAF1, DECR1, DECR2, DEDD2, DEF6, DEF8, DEFA1, DEFA1B, DEFA3, DEFA4, DEFA5, DEFB107B, DEFB108B, DEFB112, DEFB114, DEFB115, DEFB116, DEFB118, DEFB121, DEFB125, DEFB127, DEFB129,
DEFB131A, DEFB133, DEGS1, DEK, DELE1, DEMA1, DENND10, DENND1B, DENND2A, DENND2B, DENND2C, DENND2D, DENND3, DENND4B, DENND4C, DENND5A, DENND5B, DENND6B, DENR, DEPDC1, DEPDC1B, DEPDC4, DEPDC5, DEPDC7, DEPP1,
DEPTOR, DERA, DERL1, DERL2, DERL3, DES, DESI1, DESI2, DEUP1, DEXI, DFFA, DFFB, DGAT1, DGAT2, DGCR6, DGCR6L, DGCR8, DGKA, DGKD, DGKE, DGKH, DGKQ, DGKZ, DGLUCY, DGUOK,
DHAS1, DHCR24, DHCR7, DHDDS, DHDH, DHFR, DHFR2, DHH, DHODH, DHPS, DHRS1, DHRS11, DHRS12, DHRS3, DHRS4, DHRS4L2, DHRS7, DHRS7B, DHRS7C, DHRS9, DHRSX, DHTKD1, DHX15, DHX16, DHX29,
DHX30, DHX34, DHX36, DHX37, DHX38, DHX57, DHX58, DHX8, DHX9, DIABLO, DIAPH1, DIAPH2, DIAPH3, DICER1, DIDO1, DIMT1, DIP2A, DIP2B, DIP2C, DIP2C-AS1, DIPK1A, DIPK1C, DIPK2A, DIPK2B, DIRAS1,
DIRAS2, DIRAS3, DIS3, DIS3L, DIS3L2, DISC1, DISP1, DISP3, DKC1, DKFZP666M039, DKFZP667F0711, DKFZP779J2370, DKK1, DKK2, DKK3, DKKL1, DLAT, DLD, DLEC1, DLEU1, DLG1, DLG2, DLG3, DLG4, DLGAP1,
DLGAP2, DLGAP4, DLGAP5, DLL3, DLL4, DLST, DLX2, DLX3, DLX4, DLX5, DLX6, DMAC1, DMAC2, DMAC2L, DMAP1, DMBT1, DMBX1, DMD, DMP1, DMPK, DMRT2, DMRT3, DMRTA1, DMRTA2, DMRTC2,
DMTF1, DMTN, DMWD, DMXL1, DMXL2, DNA2, DNAAF1, DNAAF10, DNAAF11, DNAAF2, DNAAF6, DNAH1, DNAH10, DNAH14, DNAH17, DNAH3, DNAH5, DNAH6, DNAH7, DNAH8, DNAH9, DNAI2, DNAI3, DNAI4, DNAI7,
DNAJA1, DNAJA2, DNAJA3, DNAJA4, DNAJB1, DNAJB11, DNAJB12, DNAJB14, DNAJB2, DNAJB4, DNAJB5, DNAJB6, DNAJB7, DNAJB8, DNAJB9, DNAJC1, DNAJC10, DNAJC11, DNAJC12, DNAJC13, DNAJC14, DNAJC15, DNAJC16, DNAJC17, DNAJC18,
DNAJC19, DNAJC2, DNAJC21, DNAJC24, DNAJC25, DNAJC25-GNG10, DNAJC27, DNAJC28, DNAJC3, DNAJC4, DNAJC5, DNAJC6, DNAJC7, DNAJC8, DNAJC9, DNAL1, DNAL4, DNALI1, DNASE1, DNASE1L1, DNASE1L2, DNASE1L3, DNASE2, DNER, DNHD1,
DNM1, DNM1L, DNM2, DNM3, DNMBP, DNMT1, DNMT3A, DNMT3B, DNMT3L, DNPEP, DNPH1, DNTT, DNTTIP1, DNTTIP2, DOCK1, DOCK10, DOCK11, DOCK2, DOCK3, DOCK4, DOCK6, DOCK7, DOCK8, DOCK8-AS1, DOCK9,
DOHH, DOK1, DOK4, DOK5, DOK6, DOK7, DOLPP1, DOP1A, DOP1B, DPAGT1, DPCD, DPEP2, DPF2, DPH2, DPH5, DPH6, DPH7, DPM1, DPM2, DPM3, DPP10, DPP4, DPP6, DPP7, DPP8,
DPP9, DPPA2, DPPA3, DPPA4, DPPA5, DPRX, DPT, DPY19L1, DPY19L3, DPY19L4, DPY30, DPYD, DPYS, DPYSL2, DPYSL3, DPYSL4, DPYSL5, DQX1, DR1, DRAM1, DRAM2, DRAP1, DRAXIN, DRC10, DRC11,
DRC12, DRC2, DRC3, DRC4, DRC5, DRC7, DRC8, DRC9, DRD1, DRD2, DRD4, DRD5, DRG1, DRG2, DRGX, DRICH1, DRP2, DSC1, DSC2, DSCAML1, DSCC1, DSCR4, DSCR8, DSE, DSG1,
DSG2, DSG3, DSG4, DSN1, DSP, DSPP, DST, DSTN, DSTYK, DTD2, DTHD1, DTNA, DTNB, DTNBP1, DTWD1, DTWD2, DTX1, DTX3, DTX3L, DTX4, DTYMK, DUOX1, DUOX2, DUOXA1, DUOXA2,
DUS1L, DUS2, DUS3L, DUS4L, DUSP1, DUSP10, DUSP11, DUSP12, DUSP13B, DUSP14, DUSP16, DUSP18, DUSP19, DUSP22, DUSP23, DUSP28, DUSP29, DUSP3, DUSP6, DUSP8, DUSP9, DUT, DUXB, DVL1, DVL2,
DVL3, DYDC1, DYDC2, DYM, DYNAP, DYNC1H1, DYNC1I1, DYNC1I2, DYNC1LI1, DYNC1LI2, DYNC2H1, DYNC2I1, DYNC2I2, DYNLL1, DYNLRB1, DYNLRB2, DYNLT1, DYNLT2B, DYNLT3, DYRK1A, DYRK1B, DYRK2, DYRK4, DYSF, DZANK1,
DZIP1, DZIP1L, DZIP3, E2F1, E2F4, E7EMW9, E7EN36, E7ENT1, E7ENX8, E7EP86, E7EPV4, E9PAM4, E9PJI5, EAF2, EAPP, EARS2, EBAG9, EBF2, EBI3, EBNA1BP2, EBP, EBPL, ECD, ECE1, ECE2,
ECEL1, ECH1, ECHDC1, ECHDC2, ECHDC3, ECHS1, ECI1, ECI2, ECM1, ECM2, ECPAS, ECSIT, ECT2, ECT2L, EDA, EDAR, EDARADD, EDC3, EDC4, EDDM3A, EDDM3B, EDEM1, EDEM2, EDEM3, EDF1,
EDIL3, EDN1, EDN2, EDN3, EDNRA, EDNRB, EDRF1, EEA1, EED, EEF1A1, EEF1A2, EEF1AKMT1, EEF1AKMT2, EEF1AKMT3, EEF1B2, EEF1D, EEF1E1, EEF2, EEF2K, EEF2KMT, EEFSEC, EEIG2, EFCAB10, EFCAB12, EFCAB13,
EFCAB14, EFCAB3, EFCAB5, EFCAB6, EFCAB7, EFCAB8, EFCC1, EFEMP1, EFEMP2, EFHC1, EFHC2, EFHD1, EFHD2, EFL1, EFNA1, EFNA2, EFNA4, EFNA5, EFNB1, EFNB2, EFR3A, EFR3B, EFTUD2, EGF, EGFL6,
EGFL7, EGFR, EGLN1, EGR1, EGR3, EGR4, EHBP1, EHBP1L1, EHD1, EHD2, EHD3, EHD4, EHF, EHHADH, EI24, EID2, EID2B, EIF1, EIF1AD, EIF1AX, EIF1AY, EIF1B, EIF2A, EIF2AK1, EIF2AK2,
EIF2AK3, EIF2AK4, EIF2B1, EIF2B2, EIF2B3, EIF2B4, EIF2B5, EIF2D, EIF2S1, EIF2S2, EIF2S3, EIF2S3B, EIF3A, EIF3B, EIF3C, EIF3CL, EIF3D, EIF3E, EIF3F, EIF3G, EIF3H, EIF3I, EIF3J, EIF3K, EIF3L,
EIF3M, EIF4A1, EIF4A2, EIF4A3, EIF4B, EIF4E, EIF4E2, EIF4E3, EIF4EBP1, EIF4EBP2, EIF4EBP3, EIF4ENIF1, EIF4G1, EIF4G2, EIF4G3, EIF4H, EIF5, EIF5A, EIF5A2, EIF5B, EIF6, EIPR1, ELAC1, ELAC2, ELANE,
ELAPOR1, ELAPOR2, ELAVL1, ELAVL2, ELAVL4, ELF1, ELF2, ELF3, ELF4, ELK1, ELK4, ELL, ELL2, ELL3, ELMO1, ELMO2, ELMO3, ELMOD1, ELMOD2, ELMOD3, ELN, ELOA, ELOA2, ELOA3BP, ELOA3P,
ELOB, ELOC, ELOF1, ELOVL1, ELOVL2, ELOVL3, ELOVL5, ELOVL6, ELOVL7, ELP1, ELP2, ELP3, ELP4, ELP5, ELSPBP1, EMC1, EMC10, EMC2, EMC3, EMC6, EMC7, EMC8, EMCN, EMD, EME1,
EME2, EMID1, EMILIN1, EMILIN2, EMILIN3, EML1, EML2, EML3, EML4, EML5, EML6, EMP2, EMP3, EMSY, EMX1, EN1, EN2, ENAH, ENC1, ENDOD1, ENDOG, ENDOU, ENG, ENGASE, ENHO,
ENKD1, ENO1, ENO2, ENO3, ENO4, ENOPH1, ENOSF1, ENOX1, ENPEP, ENPP1, ENPP2, ENPP4, ENPP5, ENPP6, ENSA, ENTHD1, ENTPD1, ENTPD2, ENTPD3, ENTPD4, ENTPD5, ENTPD6, ENTPD8, ENTR1, ENTREP1,
ENTREP2, ENTREP3, ENY2, EOGT, EOLA1, EOMES, EP300, EP400, EPAS1, EPB41, EPB41L1, EPB41L2, EPB41L3, EPB41L4A, EPB41L4B, EPB41L5, EPB42, EPC2, EPCAM, EPCIP, EPDR1, EPG5, EPHA1, EPHA10, EPHA2,
EPHA3, EPHA4, EPHA5, EPHA6, EPHA7, EPHA8, EPHB1, EPHB2, EPHB3, EPHB4, EPHX1, EPHX2, EPHX3, EPHX4, EPM2A, EPM2AIP1, EPN1, EPN2, EPN3, EPO, EPOP, EPPK1, EPRS1, EPS15, EPS15L1,
EPS8, EPS8L1, EPS8L2, EPS8L3, EPSTI1, EPX, EPYC, ERAL1, ERAP1, ERAP2, ERBB2, ERBB3, ERBB4, ERBIN, ERC1, ERC2, ERCC1, ERCC2, ERCC3, ERCC4, ERCC5, ERCC6L, ERCC6L2, EREG, ERG,
ERG28, ERGIC1, ERGIC2, ERGIC3, ERH, ERI1, ERI2, ERI3, ERICH2, ERICH3, ERICH4, ERICH5, ERICH6B, ERLEC1, ERLIN1, ERLIN2, ERMAP, ERMARD, ERMN, ERMP1, ERN1, ERN2, ERO1A, ERO1B, ERP29,
ERP44, ERRFI1, ERVFRD-1, ESAM, ESCO1, ESCO2, ESD, ESF1, ESPL1, ESPN, ESPNL, ESR2, ESRP1, ESRP2, ESRRG, ESS2, ESYT1, ESYT2, ESYT3, ETAA1, ETF1, ETFA, ETFB, ETFBKMT, ETFDH,
ETHE1, ETNK1, ETNK2, ETNPPL, ETV3, ETV4, ETV5, ETV7, EVA1B, EVA1C, EVC, EVC2, EVI2B, EVI5, EVI5L, EVL, EVPL, EVX2, EWSR1, EXD1, EXD2, EXD3, EXO5, EXOC1, EXOC2,
EXOC3, EXOC3-AS1, EXOC3L1, EXOC3L2, EXOC3L4, EXOC4, EXOC5, EXOC6, EXOC6B, EXOC7, EXOC8, EXOG, EXOSC1, EXOSC10, EXOSC2, EXOSC3, EXOSC4, EXOSC5, EXOSC6, EXOSC7, EXOSC8, EXOSC9, EXT1, EXTL1, EXTL2,
EXTL3, EYA2, EYA3, EYA4, EZH2, EZR, F10, F11R, F12, F13A1, F13B, F2, F2R, F2RL1, F2Z313, F2Z352, F2Z353, F3, F5, F5H2M6, F5H5A5, F5H697, F5H7K9, F5H898, F6X152,
F7, F8, F8A1, F8A2, F8A3, F8WD29, F8WER4, F9, FAABTP, FAAH, FAAH2, FAAP100, FAAP20, FAAP24, FABP1, FABP12, FABP2, FABP3, FABP4, FABP5, FABP7, FADD, FADS1, FADS2, FADS3,
FADS6, FAF1, FAF2, FAH, FAHD1, FAHD2A, FAHD2B, FAIM, FAIM2, FAM107B, FAM110A, FAM110B, FAM110C, FAM110D, FAM111A, FAM111B, FAM114A1, FAM114A2, FAM117A, FAM117B, FAM120A, FAM120AOS, FAM120B, FAM124A, FAM131A,
FAM131B, FAM131C, FAM133B, FAM135A, FAM135B, FAM13A, FAM13B, FAM13C, FAM149A, FAM149B1, FAM151A, FAM151B, FAM153A, FAM153B, FAM153CP, FAM156A, FAM161A, FAM161B, FAM162A, FAM163A, FAM167A, FAM167A-AS1, FAM167B, FAM168B, FAM169BP,
FAM170A, FAM170B, FAM171A1, FAM171A2, FAM171B, FAM174A, FAM174B, FAM174C, FAM177A1, FAM180A, FAM180B, FAM182B, FAM184A, FAM184B, FAM185A, FAM186A, FAM186B, FAM187B, FAM193A, FAM193B, FAM194C, FAM199X, FAM204A, FAM209A, FAM20A,
FAM20B, FAM216A, FAM216B, FAM217A, FAM217B, FAM219A, FAM219B, FAM21D, FAM221A, FAM221B, FAM222A, FAM222B, FAM227A, FAM227B, FAM228B, FAM229B, FAM234A, FAM234B, FAM241B, FAM24A, FAM24B, FAM25G, FAM27B, FAM27C, FAM32A,
FAM3A, FAM3B, FAM3C, FAM3D, FAM47A, FAM47B, FAM47C, FAM47E, FAM50A, FAM50B, FAM53A, FAM53B, FAM53C, FAM76A, FAM78A, FAM78B, FAM81A, FAM81B, FAM86B1, FAM86B2, FAM89A, FAM89B, FAM91A1, FAM9A, FAM9B,
FAM9C, FAN1, FANCC, FANCD2, FANCE, FANCG, FANCI, FANCL, FANK1, FAP, FAR1, FAR2, FARP1, FARP2, FARS2, FARSA, FARSB, FAS, FASLG, FASN, FASTK, FASTKD1, FASTKD3, FASTKD4, FASTKD5,
FAT1, FAT3, FAT4, FATE1, FAU, FAXC, FAXDC2, FBH1, FBL, FBLIM1, FBLN1, FBLN2, FBLN5, FBLN7, FBN1, FBN2, FBN3, FBP1, FBP2, FBRS, FBRSL1, FBXL14, FBXL15, FBXL16, FBXL17,
FBXL20, FBXL22, FBXL3, FBXL4, FBXL8, FBXO10, FBXO2, FBXO22, FBXO24, FBXO27, FBXO28, FBXO3, FBXO31, FBXO33, FBXO38, FBXO4, FBXO42, FBXO43, FBXO44, FBXO45, FBXO46, FBXO5, FBXO6, FBXO7, FBXO8,
FBXW10, FBXW10B, FBXW11, FBXW12, FBXW2, FBXW4, FBXW5, FBXW7, FBXW8, FBXW9, FCER1G, FCER2, FCF1, FCGBP, FCGR1A, FCGR2A, FCGR2B, FCGRT, FCHO1, FCHO2, FCHSD1, FCHSD2, FCMR, FCN1, FCN2,
FCRL1, FCRL2, FCRL3, FCRL4, FCRL5, FCRLA, FCRLB, FCSK, FDCSP, FDFT1, FDPS, FDX1, FDXR, FECH, FEM1A, FEM1B, FEM1C, FEN1, FER, FER1L6, FERD3L, FERMT1, FERMT2, FERMT3, FERRY3,
FES, FETUB, FEZ1, FEZ2, FFAR3, FFAR4, FGA, FGB, FGD1, FGD2, FGD3, FGD4, FGD5, FGD6, FGF10, FGF13, FGF18, FGF19, FGF2, FGF3, FGF4, FGF5, FGF9, FGFBP1, FGFBP2,
FGFBP3, FGFR1, FGFR1OP2, FGFR2, FGFR3, FGFR4, FGFRL1, FGG, FGL1, FGL2, FGR, FH, FHAD1, FHDC1, FHIP1A, FHIP1B, FHIP2A, FHIP2B, FHIT, FHL1, FHL2, FHL3, FHL5, FHOD1, FHOD3,
FIBCD1, FIBP, FICD, FIG4, FIGN, FIGNL1, FILIP1, FILIP1L, FIMP1, FIP1L1, FIRRM, FIS1, FITM1, FITM2, FJX1, FKBP10, FKBP11, FKBP14, FKBP15, FKBP1A, FKBP1B, FKBP1C, FKBP2, FKBP3, FKBP4,
FKBP5, FKBP6, FKBP7, FKBP8, FKBP9, FKRP, FKSG49, FKTN, FLACC1, FLAD1, FLCN, FLG, FLG2, FLII, FLJ22184, FLNA, FLNB, FLNC, FLOT1, FLOT2, FLRT1, FLRT3, FLT1, FLT3, FLT3LG,
FLT4, FLVCR1, FLVCR2, FLYWCH1, FLYWCH2, FMC1, FMN2, FMNL1, FMNL2, FMNL3, FMO1, FMO2, FMO3, FMO4, FMO5, FMOD, FMR1, FMR1NB, FN1, FN3K, FN3KRP, FNBP1, FNBP1L, FNBP4, FNDC1,
FNDC11, FNDC3A, FNDC3B, FNDC4, FNDC5, FNDC7, FNDC8, FNDC9, FNIP1, FNIP2, FNTA, FOCAD, FOLR2, FOLR3, FOS, FOSB, FOSL1, FOSL2, FOXA1, FOXA2, FOXA3, FOXD3, FOXD4, FOXD4L1, FOXD4L3,
FOXD4L4, FOXD4L5, FOXD4L6, FOXF1, FOXJ1, FOXJ2, FOXK1, FOXK2, FOXM1, FOXN1, FOXN4, FOXO1, FOXO3, FOXP1, FOXP2, FOXP4, FOXQ1, FOXRED1, FOXRED2, FOXS1, FPGS, FPR1, FPR2, FRAS1, FRAT1,
FREM1, FREM2, FREM3, FRG1, FRG2, FRG2B, FRG2C, FRK, FRMD1, FRMD3, FRMD4B, FRMD5, FRMD6, FRMD7, FRMD8, FRMPD1, FRMPD2, FRMPD4, FRRS1, FRS3, FRY, FRYL, FRZB, FSAF1, FSCN1,
FSD1, FSD1L, FSD2, FSIP1, FSIP2, FST, FSTL1, FSTL3, FSTL4, FSTL5, FTCD, FTH1, FTL, FTMT, FTO, FTSJ1, FTSJ3, FUBP1, FUBP3, FUCA1, FUCA2, FUNDC1, FUNDC2, FUOM, FURIN,
FUS, FUT3, FUT4, FUT5, FUT6, FUT8, FUZ, FXN, FXR1, FXR2, FXYD2, FXYD3, FXYD4, FXYD5, FXYD6, FXYD7, FYB1, FYB2, FYCO1, FYN, FYTTD1, FZD1, FZD10, FZD2, FZD3,
FZD4, FZD5, FZD6, FZD8, FZR1, G0S2, G3BP1, G3BP2, G5E942, G5E958, G5E9X9, G6PC1, G6PD, GAA, GAB1, GAB2, GAB4, GABARAP, GABARAPL2, GABARAPL3, GABBR2, GABPA, GABPB1, GABPB2, GABRA1,
GABRA2, GABRA4, GABRA6, GABRB1, GABRD, GABRE, GABRG1, GABRG3, GABRP, GABRQ, GABRR2, GAD2, GADD45B, GADD45GIP1, GADL1, GAK, GAL, GAL3ST1, GAL3ST2, GAL3ST4, GALC, GALE, GALK1, GALK2, GALM,
GALNS, GALNT1, GALNT10, GALNT11, GALNT12, GALNT13, GALNT14, GALNT15, GALNT16, GALNT18, GALNT2, GALNT3, GALNT5, GALNT6, GALNT7, GALNT8, GALP, GALR2, GALT, GAMT, GANAB, GANC, GAP43, GAPDH, GAPDHS,
GAPT, GAPVD1, GAR1, GAREM1, GARIN1B, GARIN2, GARIN3, GARIN4, GARIN5A, GARIN5B, GARIN6, GARNL3, GARRE1, GARS1, GART, GAS1, GAS2L2, GAS2L3, GAS6, GAS7, GASK1B, GATA1, GATA2, GATA3, GATA4,
GATA6, GATAD1, GATAD2A, GATAD2B, GATB, GATC, GATD1, GATD3, GATM, GBA1, GBA2, GBE1, GBF1, GBGT1, GBP1, GBP2, GBP3, GBP4, GBP5, GBP7, GC, GCA, GCAT, GCC1, GCC2,
GCDH, GCFC2, GCG, GCH1, GCHFR, GCK, GCKR, GCLC, GCLM, GCM2, GCN1, GCNT1, GCNT2, GCNT3, GCNT4, GCNT7, GCOM1, GCSAM, GCSAML, GDA, GDAP1, GDAP1L1, GDAP2, GDE1, GDF10,
GDF15, GDF2, GDF5, GDF6, GDI1, GDI2, GDPD2, GDPD3, GEM, GEMIN2, GEMIN4, GEMIN5, GEMIN6, GEMIN7, GEMIN8, GEN1, GET1, GET3, GET4, GFAP, GFER, GFI1, GFI1B, GFM1, GFM2,
GFOD1, GFOD2, GFPT1, GFPT2, GFRA1, GFRA2, GFRA3, GFRAL, GFUS, GGA1, GGA2, GGA3, GGACT, GGCT, GGCX, GGH, GGN, GGNBP1, GGNBP2, GGPS1, GGT1, GGT2P, GGT5, GGT6, GGT7,
GGTLC2, GGTLC3, GHDC, GHITM, GID4, GID8, GIGYF1, GIGYF2, GIMAP1, GIMAP4, GIMAP5, GIMAP6, GIMAP7, GIMAP8, GIN1, GINM1, GINS1, GINS2, GINS3, GINS4, GIP, GIPC1, GIPC2, GIPC3, GIPR,
GIT1, GIT2, GJA1, GJA10, GJA5, GJA9, GJB1, GJB2, GJB5, GJB6, GJC3, GJD2, GJD3, GJD4, GK5, GKAP1, GLA, GLB1, GLB1L2, GLCCI1, GLDC, GLDN, GLE1, GLG1, GLI1,
GLI2, GLI3, GLIPR1, GLIPR1L2, GLIPR2, GLIS1, GLIS3, GLMN, GLMP, GLO1, GLOD4, GLOD5, GLP2R, GLRA2, GLRA4, GLRB, GLRX, GLRX2, GLRX3, GLRX5, GLS, GLS2, GLT1D1, GLT6D1, GLT8D1,
GLT8D2, GLTP, GLUD1, GLUD2, GLUL, GLYATL2, GLYATL3, GLYCTK, GLYR1, GM2A, GMCL1, GMDS, GMEB1, GMEB2, GMFB, GMFG, GMIP, GMNC, GMNN, GMPPA, GMPPB, GMPR, GMPR2, GMPS, GNA11,
GNA12, GNA13, GNA14, GNA15, GNAI1, GNAI2, GNAI3, GNAL, GNAO1, GNAQ, GNAS, GNAT1, GNAT2, GNAT3, GNAZ, GNB1, GNB1L, GNB2, GNB3, GNB4, GNB5, GNE, GNG10, GNG11, GNG12,
GNG13, GNG2, GNG5, GNG5B, GNG7, GNGT1, GNGT2, GNL1, GNL2, GNL3, GNL3L, GNMT, GNPAT, GNPDA1, GNPDA2, GNPNAT1, GNPTAB, GNPTG, GNRH1, GNS, GOLGA1, GOLGA2, GOLGA3, GOLGA4, GOLGA5,
GOLGA6L1, GOLGA6L2, GOLGA6L6, GOLGA7, GOLGA7B, GOLGA8A, GOLGA8B, GOLGA8N, GOLGA8O, GOLGA8Q, GOLGA8R, GOLGB1, GOLIM4, GOLM1, GOLM2, GOLPH3, GOLPH3L, GOLT1B, GON4L, GON7, GOPC, GORAB, GORASP1, GORASP2, GOSR1,
GOSR2, GOT1, GOT1L1, GOT2, GP2, GP6, GPA33, GPAA1, GPALPP1, GPAM, GPAT2, GPAT3, GPAT4, GPATCH1, GPATCH11, GPATCH2, GPATCH2L, GPATCH3, GPATCH4, GPATCH8, GPBAR1, GPBP1, GPBP1L1, GPC1, GPC2,
GPC3, GPC4, GPC5, GPC6, GPCPD1, GPD1, GPD1L, GPD2, GPER1, GPHN, GPHRA, GPHRB, GPI, GPKOW, GPLD1, GPM6A, GPM6B, GPN2, GPN3, GPNMB, GPR107, GPR108, GPR132, GPR135, GPR137,
GPR137B, GPR137C, GPR139, GPR143, GPR149, GPR150, GPR152, GPR153, GPR155, GPR156, GPR157, GPR158, GPR15LG, GPR160, GPR161, GPR171, GPR173, GPR174, GPR176, GPR179, GPR18, GPR180, GPR183, GPR19, GPR21,
GPR22, GPR27, GPR3, GPR31, GPR32, GPR34, GPR4, GPR45, GPR50, GPR61, GPR62, GPR63, GPR78, GPR82, GPR83, GPR84, GPR88, GPRASP1, GPRC5A, GPRC5B, GPRC5C, GPRIN1, GPRIN2, GPRIN3, GPS1,
GPS2, GPSM1, GPSM2, GPT, GPT2, GPX1, GPX2, GPX3, GPX4, GPX5, GPX6, GRAMD1A, GRAMD1B, GRAMD2A, GRAMD2B, GRAMD4, GRAP2, GRAPL, GRB10, GRB14, GRB2, GREB1, GREB1L, GREM1, GREM2,
GRHL1, GRHL2, GRHPR, GRIA1, GRIA2, GRIA3, GRIA4, GRID1, GRID2, GRIK1, GRIK2, GRIN1, GRIN2C, GRIN2D, GRINA, GRIP1, GRIPAP1, GRK2, GRK3, GRK4, GRK5, GRK6, GRM1, GRM4, GRM5,
GRM7, GRN, GRP, GRPEL1, GRPEL2, GRSF1, GRTP1, GRWD1, GRXCR1, GRXCR2, GSC2, GSDMA, GSDMB, GSDMD, GSDME, GSG1, GSG1L, GSG1L2, GSK3A, GSK3B, GSKIP, GSN, GSPT1, GSPT2, GSR,
GSS, GSTA1, GSTA2, GSTA3, GSTA5, GSTCD, GSTK1, GSTM1, GSTM2, GSTM3, GSTM4, GSTM5, GSTO1, GSTO2, GSTP1, GSTT1, GSTT2, GSTT2B, GSTZ1, GSX1, GTF2A1, GTF2A1L, GTF2A2, GTF2B, GTF2E1,
GTF2E2, GTF2F1, GTF2F2, GTF2H1, GTF2H2, GTF2H2C, GTF2H3, GTF2I, GTF2IRD1, GTF2IRD2, GTF2IRD2B, GTF3A, GTF3C1, GTF3C2, GTF3C3, GTF3C4, GTF3C5, GTF3C6, GTPBP1, GTPBP10, GTPBP2, GTPBP3, GTPBP4, GTPBP6, GTPBP8,
GTSF1, GUCA1B, GUCA1C, GUCA2A, GUCD1, GUCY1A1, GUCY1A2, GUCY1B1, GUCY2C, GUCY2F, GUF1, GUK1, GULP1, GUSB, GYG1, GYG2, GYPA, GYPC, GYS1, GYS2, GZMA, GZMK, H0Y5Z1, H0Y6Q5, H1-0,
H1-1, H1-10, H1-2, H1-3, H1-4, H1-5, H1-6, H1-8, H2AC1, H2AC11, H2AC12, H2AC13, H2AC14, H2AC15, H2AC16, H2AC17, H2AC18, H2AC19, H2AC20, H2AC21, H2AC25, H2AC4, H2AC6, H2AC7, H2AC8,
H2AP, H2AX, H2AZ1, H2AZ2, H2BC1, H2BC10, H2BC11, H2BC12, H2BC13, H2BC14, H2BC15, H2BC17, H2BC18, H2BC21, H2BC26, H2BC3, H2BC4, H2BC5, H2BC6, H2BC7, H2BC8, H2BC9, H2BW1, H2BW2, H3-3A,
H3-3B, H3-4, H3-5, H3BQZ7, H3C1, H3C10, H3C11, H3C12, H3C13, H3C14, H3C15, H3C2, H3C3, H3C4, H3C6, H4C1, H4C11, H4C12, H4C13, H4C14, H4C15, H4C16, H4C2, H4C3, H4C4,
H4C5, H4C6, H4C7, H4C8, H4C9, H6PD, H7BYR5, H7C1X1, H7C2C1, HAAO, HABP2, HABP4, HACD1, HACD2, HACD3, HACL1, HACL2, HADH, HADHA, HADHB, HAGH, HAL, HAND1, HAND2, HAO1,
HAO2, HAP1, HAPLN1, HAPLN3, HAPLN4, HARBI1, HARS1, HARS2, HASPIN, HAT1, HAUS1, HAUS2, HAUS3, HAUS4, HAUS5, HAUS6, HAUS7, HAUS8, HAVCR2, HAX1, HBA1, HBA2, HBB, HBD, HBE1,
HBG1, HBG2, HBP1, HBS1L, HBZ, HCCS, HCFC1, HCFC1R1, HCFC2, HCK, HCLS1, HCN1, HCN3, HCN4, HCRT, HDAC1, HDAC10, HDAC2, HDAC3, HDAC4, HDAC5, HDAC6, HDAC8, HDAC9, HDC,
HDDC2, HDDC3, HDGF, HDGFL1, HDGFL2, HDGFL3, HDHD2, HDHD3, HDHD5, HDIP1, HDLBP, HDX, HEATR1, HEATR3, HEATR4, HEATR5A, HEATR5B, HEATR6, HEATR9, HEBP1, HEBP2, HECA, HECTD1, HECTD2, HECTD3,
HECTD4, HECW1, HECW2, HEG1, HELLS, HELQ, HELT, HELZ, HELZ2, HEMK1, HEMK2, HENMT1, HEPACAM2, HEPH, HEPN1, HERC2, HERC3, HERC4, HERC5, HERC6, HERPUD1, HERPUD2, HES3, HES6, HESX1,
HEXA, HEXB, HEXD, HEXIM1, HEXIM2, HEY2, HFE, HFM1, HGD, HGF, HGFAC, HGH1, HGS, HGSNAT, HHAT, HHIP, HHIPL1, HHLA1, HHLA2, HIBADH, HIBCH, HIC1, HIC2, HID1, HIF1A,
HIF1AN, HIF3A, HIGD1A, HIGD1B, HIGD1C, HIGD2A, HIGD2B, HIKESHI, HILPDA, HINT1, HINT2, HINT3, HIP1, HIP1R, HIPK1, HIPK2, HIPK3, HIRIP3, HIVEP1, HIVEP2, HIVEP3, HJURP, HJV, HK1, HK2,
HK3, HKDC1, HLA-A, HLA-B, HLA-C, HLA-DPA1, HLA-DPB1, HLA-DQA1, HLA-DQA2, HLA-DQB1, HLA-DQB2, HLA-DRA, HLA-DRB1, HLA-DRB5, HLA-E, HLA-F, HLA-G, HLCS, HLX, HM13, HMBOX1, HMCES, HMCN1, HMCN2, HMG20A,
HMGA1, HMGA2, HMGB1, HMGB2, HMGB3, HMGCL, HMGCLL1, HMGCR, HMGCS1, HMGCS2, HMGN1, HMGN2, HMGN3, HMGN4, HMGN5, HMGXB3, HMGXB4, HMMR, HMOX1, HMOX2, HMX2, HNF1A, HNF1B, HNF4A, HNF4G,
HNMT, HNRNPA0, HNRNPA1, HNRNPA1L2, HNRNPA2B1, HNRNPA3, HNRNPAB, HNRNPC, HNRNPCL1, HNRNPD, HNRNPDL, HNRNPF, HNRNPH1, HNRNPH2, HNRNPH3, HNRNPK, HNRNPL, HNRNPLL, HNRNPM, HNRNPR, HNRNPU, HNRNPUL1, HNRNPUL2, HOATZ, HOGA1,
HOMER2, HOMEZ, HOOK1, HOOK2, HOOK3, HOPX, HORMAD1, HOXA1, HOXA11, HOXA4, HOXA5, HOXA6, HOXA9, HOXB13, HOXB3, HOXB6, HOXB9, HOXC10, HOXC11, HOXC13, HOXC5, HOXC8, HOXD12, HP1BP3, HPCA,
HPCAL1, HPD, HPDL, HPF1, HPGD, HPGDS, HPN, HPRT1, HPS1, HPS3, HPS4, HPS5, HPS6, HPSE, HPSE2, HPX, HRAS, HRG, HRH1, HRH4, HRK, HRNR, HROB, HS1BP3, HS2ST1,
HS3ST1, HS3ST2, HS3ST5, HS6ST2, HS6ST3, HSBP1, HSBP1L1, HSCB, HSD11B2, HSD17B1, HSD17B10, HSD17B11, HSD17B12, HSD17B14, HSD17B2, HSD17B3, HSD17B4, HSD17B6, HSD17B7, HSD17B8, HSD3B1, HSD3B2, HSD3B7, HSDL1, HSDL2,
HSDL2-AS1, HSF1, HSF2, HSF5, HSFX2, HSH2D, HSP90AA1, HSP90AB1, HSP90B1, HSPA12A, HSPA12B, HSPA13, HSPA14, HSPA1A, HSPA1B, HSPA1L, HSPA2, HSPA4, HSPA4L, HSPA5, HSPA6, HSPA8, HSPA9, HSPB1, HSPB2,
HSPB6, HSPB7, HSPB8, HSPBAP1, HSPBP1, HSPD1, HSPE1, HSPG2, HSPH1, HTATIP2, HTATSF1, HTR1A, HTR1D, HTR1E, HTR1F, HTR2A, HTR2B, HTR2C, HTR3B, HTR4, HTR5A, HTR6, HTR7, HTRA1, HTRA2,
HTRA3, HTT, HUNK, HUS1, HUWE1, HVCN1, HYAL1, HYAL4, HYCC1, HYCC2, HYDIN, HYI, HYKK, HYLS1, HYOU1, HYPK, I3L0A6, I3L0F6, I3L0H9, I3L2F9, IAH1, IARS1, IARS2, IBA57, IBA57-DT,
IBTK, ICA1, ICA1L, ICAM1, ICAM2, ICAM3, ICAM5, ICE1, ICE2, ICMT, ICOS, ICOSLG, ID1, ID2, ID3, ID4, IDE, IDH1, IDH2, IDH3A, IDH3B, IDH3G, IDI1, IDI2, IDNK,
IDO1, IDUA, IER3IP1, IER5, IFFO1, IFFO2, IFI16, IFI27, IFI30, IFI35, IFI44, IFI44L, IFI6, IFIH1, IFIT1, IFIT1B, IFIT3, IFIT5, IFITM1, IFITM2, IFITM3, IFITM5, IFNAR1, IFNB1, IFNE,
IFNG, IFNGR1, IFNGR2, IFNLR1, IFRD1, IFRD2, IFT122, IFT140, IFT20, IFT22, IFT25, IFT27, IFT38, IFT46, IFT54, IFT56, IFT57, IFT70A, IFT70B, IFT74, IFT80, IFT81, IFT88, IFTAP, IGBP1,
IGDCC3, IGDCC4, IGF1R, IGF2, IGF2BP1, IGF2BP2, IGF2BP2-AS1, IGF2BP3, IGF2R, IGFALS, IGFBP2, IGFBP3, IGFBP4, IGFBP5, IGFBP6, IGFBP7, IGFBPL1, IGFL2, IGFL3, IGFLR1, IGHV3OR16-10, IGIP, IGLL1, IGLON5, IGSF1,
IGSF10, IGSF11, IGSF22, IGSF3, IGSF6, IGSF8, IGSF9, IGSF9B, IHO1, IK, IKBIP, IKBKB, IKBKE, IKBKE-AS1, IKBKG, IKZF2, IKZF3, IKZF4, IKZF5, IL10RB, IL11RA, IL12A, IL12B, IL12RB2, IL13,
IL13RA1, IL15, IL15RA, IL16, IL17A, IL17C, IL17RA, IL17RC, IL17RD, IL17RE, IL18, IL18BP, IL18R1, IL18RAP, IL1A, IL1R1, IL1R2, IL1RAP, IL1RAPL1, IL1RAPL2, IL2, IL20, IL20RA, IL20RB, IL21R,
IL22RA1, IL22RA2, IL23A, IL23R, IL24, IL25, IL32, IL33, IL33R, IL36A, IL36B, IL36R, IL36RN, IL37, IL3RA, IL40, IL4I1, IL4R, IL5, IL5RA, IL6ST, IL7, IL7R, IL9R, ILDR1
